spinocerebellar ataxia 13
Drosophila melanogaster, Alliance of Genome Resources disease annotations

An autosomal dominant cerebellar ataxia that is characterized by developmental delay, ataxia, myoclinic jerks, dysarthria, dysphagia and seizure, and has material basis in mutation in the KCNC3 gene.

Identifier: DOID:0050963
Synonyms: autosomal dominant cerebellar ataxia with mental retardation; KCNC3-related condition; SCA13; spinocerebellar ataxia type 13
Parent terms: is a autosomal dominant cerebellar ataxia
Evidence codes: IEA electronic annotation

Associated genes (1):
- Shaw (Shaker cognate w): implicated via orthology, IEA based on KCNC3 (Hsa)
